ZNF780B (zinc finger protein 780B)
Homo sapiens, ChEA3 tissue library, ovary

Content: genes co-expressed with the factor in samples of this tissue

Co-expressed genes (300):
BRWD1, ZNF546, OR7G2, CD47, SCAF11, RIF1, CFAP69, DYRK2, CARF, ZNF501, HACD4, FCHO2, ZNF148, PI15, NF1, ZNF780A, GUCY1B1, RICTOR, ZNF420, KANSL1L, PCNX2, GOLM2, ASH1L, ZNF268, RP11-530N7.2,
ALG10B, AC069063.2, ZNF676, SPATA7, SCAI, ZNF140, MGA, BHLHE41, FOXR2, ZBTB37, BBX, RYK, ZNF623, TMPRSS15, THADA, RP11-510P12.1, PLCG2, PPFIBP1, SFT2D2, MRPS36P5, SMCHD1, ZNF562, RBM12B, ZNF254, RP11-57G22.1,
SAYSD1, AC104304.4, BUD31P2, UBR2, PATJ, AC013410.1, MORC3, RLIM, MAP9, PHC3, ZBTB44, ZNF544, SENP7, STAG2, ATM, KLHL24, ELF2, ZNF711, PCMTD1, FHIP2A, GDAP2, FHDC1, DENND1B, CCDC144A, ZNF844,
SPTLC3, XIAP, MTAPP1, TP53INP1, APPL1, FAM217B, ZBTB41, GALNT3, VPS13C, ZNF146, RP11-277I20.3, HIPK3, STEAP2, AHR, BIRC6, ZMYM1, KIF1B, RSF1, SBF2, PRAMEF2, ZSCAN12, ZNF850, ITK, ZNF107, FSIP2,
ADAMTSL3, PURB, TOMM70, LRBA, NECTIN3, FSCB, AC024560.3, AC008984.6, ZNF700, PHF20L1, CREBRF, DENND4A, ADD3, SLC5A3, ZNF493, KLF8, PPP2R5A, VCPIP1, COL6A4P2, CLN5, FGD4, RALGAPB, DEFA10P, CWH43, AGBL2,
DPY19L4, PHIP, TCP11L2, ZNF708, ZNF549, PGBD3, NR1D2, SMIM43, SPG11, AC005255.6, PIK3R4, TMEM106B, REST, RP11-611L7.2, ZMYM4, DYNAP, CLNS1A, MUC16, RALGPS1, ZNF419, ACE3P, THAP12, ZNF322, PCMTD2, RP11-241F15.3,
PHKB, FRMPD1, RP5-828K20.1, PRKCI, TRAPPC11, BLOC1S6, RAB11FIP2, REPS2, MAPK8, ACAP2, ZMYM2, BTBD8, RBM22P1, PPEF2, AC112198.1, ZMYM6, ALOX12P1, CD2AP, CT45A11P, SGK3, DDX60, TRIM38, DTX3L, ENO1P3, NDUFA5P11,
UTY, AGO3, RP11-261C10.8, ZBTB10, PUM2, EPC1, OR10AB1P, RAC1P6, MARCHF1, NRSN1, OR51G2, FMO2, NAT8B, FRK, GABPA, EYS, SERP1, PCCA, CTD-2057J6.2, INO80D, CNOT7P2, VN1R1, TMEM100, NOC2LP2, VPS13D,
TERB1, RHOT1P1, RP11-795A2.3, DOP1A, MSL2, PPM1A, ATF7IP, IGBP1P3, PDE7A, MAN1A2, SUGT1P2, RP11-206P5.1, KDM4C, AC009274.6, SLC6A3, N4BP2, RP11-635O16.1, RPL23AP93, ZNF529, ZNF252P, LILRB5, ZNF573, XPO1, XRN1, ARFGEF1,
KRT18P57, HTR2C, PARP14, ZNF518A, ZFX, MIER3, ENO1P2, MOB1A, GLRX5, CUZD1, CCNG2, MRPL48P1, TNPO1P3, STON1, ZNF253, FEM1B, SSPN, AKAP9, COP1, ERGIC2, IFT70B, IGBP1P5, ZNF436, SYN3, CTB-167G5.6,
WWTR1, SNX13, SPAST, FNIP1, DSTNP4, PLLP, DMXL1, CP, EIF2AK2, PARP9, MGAT4A, DCAF10, AP000769.1, ZNF451, CCDC170, KIF4B, HCFC2, RSBN1, SPARCL1, STK38L, CCDC50, PEAK1, CNOT6L, MAGT1, RPAP2,
RP11-553K23.2, USP33, GPR137C, ZNF365, MBOAT1, PEX1, SACK1A, ZNF354B, ZNF678, ZNF709, ZNF644, TNS3, PLEKHA3, DYNC2LI1, OPHN1, ZNF84, PEX5L, CTAGE12P, ZNF382, TRIM69, ITPR2, RFX3, TMEM78, VPS50, CEP70
